# HUSH2 complex

Organism: Gallus gallus
Source: Gene Ontology annotations
Aspect: cellular component
Evidence codes: IEA electronic annotation

A protein complex that mediates transcriptional silencing of interferon-stimulated genes. In human, it is composed of TASOR2, PPHLN1 and MPHOSPH8.

Genes annotated directly (2):
- MPHOSPH8 (M-phase phosphoprotein 8): part of, IEA
- PPHLN1 (periphilin 1): part of, IEA

Identifier: GO:0140286
Parent terms: is a chromatin silencing complex
